SP4 (Sp4 transcription factor) (part 3 of 5)
Homo sapiens, GTRD 20.06

Method: at least one ChIP-seq meta-cluster of the factor in the promoter, -1000 to +100 bp from the transcription start site

Bound genes, continued:
EPB41L2, EPB41L3, EPB41L4A, EPB41L4B, EPB41L5, EPC1, EPC1-AS1, EPC2, EPCAM, EPCIP-AS1, EPDR1, EPG5, EPHA10, EPHA2, EPHA4, EPHA5, EPHA5-AS1, EPHA7, EPHB2, EPHB3, EPHB4, EPHB6, EPHX1, EPHX2, EPHX3,
EPM2A, EPM2A-DT, EPM2AIP1, EPN1, EPN3, EPOR, EPPK1, EPRS1, EPS15, EPS15-AS1, EPS15L1, EPS8, EPS8L1, EPS8L2, ERAL1, ERAP1, ERAP2, ERBB2, ERBB3, ERBB4, ERBIN, ERC1, ERC2, ERCC1, ERCC2,
ERCC5, ERCC6L, ERCC6L2, ERCC6L2-AS1, ERCC8, ERF, ERG, ERG28, ERGIC1, ERGIC2, ERGIC3, ERI1, ERI2, ERI3, ERICH1, ERICH6, ERICH6-AS1, ERICH6B, ERLEC1, ERLIN1, ERLIN2, ERMAP, ERMARD, ERN1, ERN2,
ERO1A, ERO1B, ERP29, ERP44, ERRFI1, ERV3-1, ERVK3-1, ESAM, ESAM-AS1, ESCO2, ESD, ESF1, ESPL1, ESPN, ESPNL, ESR2, ESRP2, ESRRA, ESS2, ESYT1, ESYT2, ETAA1, ETF1, ETFB, ETFBKMT,
ETFDH, ETFRF1, ETHE1, ETNK1, ETNK1-DT, ETNK2, ETS1, ETS2, ETV1, ETV2, ETV3, ETV4, ETV5, ETV6, EVA1A, EVA1B, EVA1C, EVC, EVC2, EVI5, EVI5L, EVL, EVPL, EVPLL, EWSAT1,
EWSR1, EXD1, EXD2, EXD3, EXO1, EXO5, EXOC1, EXOC2, EXOC3, EXOC3L1, EXOC3L4, EXOC4, EXOC5, EXOC6B, EXOC7, EXOC8, EXOG, EXOSC10, EXOSC2, EXOSC3, EXOSC4, EXOSC5, EXOSC7, EXOSC8, EXPH5,
EXT2, EXTL1, EXTL2, EXTL3, EXTL3-AS1, EYA1, EYA2, EYA3, EYA4, EZH1, EZH2, EZR, F10, F11R, F12, F2R, F2RL1, F3, FA2H, FAABTP, FAAH, FAAP100, FAAP20, FAAP24, FABP3,
FABP5, FABP5P3, FADD, FADS2, FADS3, FAF1, FAF2, FAHD1, FAHD2A, FAIM2, FALEC, FAM107B, FAM110A, FAM110B, FAM110C, FAM111B, FAM114A2, FAM117A, FAM117B, FAM120A, FAM120AOS, FAM120B, FAM120C, FAM124A, FAM131A,
FAM131B, FAM131B-AS2, FAM133B, FAM135A, FAM13A, FAM13B, FAM149A, FAM149B1, FAM156A, FAM157A, FAM161A, FAM162A, FAM163A, FAM167A, FAM168A, FAM169BP, FAM171A1, FAM171A2, FAM171B, FAM174A, FAM174A-DT, FAM174B, FAM174C, FAM184A, FAM185A,
FAM186A, FAM187A, FAM193A, FAM193B, FAM199X, FAM204A, FAM20A, FAM20B, FAM20C, FAM216A, FAM217B, FAM219A, FAM219B, FAM21EP, FAM220A, FAM221A, FAM221B, FAM222A, FAM222B, FAM227A, FAM227B, FAM228B, FAM234A, FAM237A, FAM241A,
FAM32A, FAM3A, FAM3C, FAM43B, FAM50A, FAM50B, FAM53A, FAM66B, FAM66C, FAM76A, FAM76B, FAM78B, FAM86B1, FAM86B2, FAM86B3P, FAM86C1P, FAM86C2P, FAM86DP, FAM86EP, FAM86FP, FAM86GP, FAM86HP, FAM86JP, FAM86KP, FAM86MP,
FAM89A, FAM89B, FAM8A1, FAM91A1, FAN1, FANCA, FANCB, FANCD2, FANCE, FANCG, FANK1, FAR1, FAR2, FARP1, FARP2, FARS2, FARSB, FAS, FASN, FASTK, FASTKD3, FASTKD4, FASTKD5, FAT1, FAU,
FAXC, FAXDC2, FBF1, FBH1, FBL, FBLIM1, FBLN1, FBLN5, FBN1, FBN1-DT, FBN2, FBN3, FBRS, FBRSL1, FBXL12, FBXL13, FBXL14, FBXL15, FBXL16, FBXL17, FBXL19, FBXL19-AS1, FBXL2, FBXL20, FBXL3,
FBXL4, FBXL5, FBXL6, FBXL7, FBXL8, FBXL9P, FBXO10, FBXO11, FBXO15, FBXO16, FBXO17, FBXO2, FBXO21, FBXO22, FBXO24, FBXO25, FBXO27, FBXO28, FBXO3, FBXO30, FBXO31, FBXO32, FBXO33, FBXO34, FBXO34-AS1,
FBXO36, FBXO38, FBXO4, FBXO41, FBXO42, FBXO44, FBXO45, FBXO46, FBXO48, FBXO5, FBXO6, FBXO7, FBXO8, FBXO9, FBXW11, FBXW2, FBXW4, FBXW5, FBXW7, FBXW8, FBXW9, FCGRT, FCHO1, FCHO2, FCHSD1,
FCHSD2, FCSK, FDFT1, FDPS, FDX1, FDX2, FDXACB1, FDXR, FECH, FEM1A, FEM1B, FEM1C, FENDRR, FER, FERD3L, FERMT2, FERRY3, FEZF1, FEZF1-AS1, FGD1, FGD3, FGD4, FGD5-AS1, FGD6, FGF11,
FGF12, FGF13, FGF13-AS1, FGF17, FGF18, FGF2, FGF22, FGF5, FGF8, FGF9, FGFBP3, FGFR1, FGFR1OP2, FGFR2, FGFR3, FGFR4, FGFRL1, FGGY, FH, FHAD1, FHDC1, FHIP1B, FHIP2B, FHIT, FHL1,
FHL1P1, FHOD1, FHOD3, FIBCD1, FIBP, FICD, FIG4, FIGNL1, FIGNL2-DT, FIRRE, FIS1, FITM2, FIZ1, FJX1, FKBP10, FKBP11, FKBP14, FKBP15, FKBP1B, FKBP2, FKBP3, FKBP4, FKBP5, FKBP7, FKBP8,
FKBP9, FKBPL, FKRP, FLAD1, FLCN, FLI1, FLII, FLJ13224, FLJ16779, FLJ30679, FLNA, FLNB, FLOT1, FLOT2, FLT1, FLT3, FLT3LG, FLT4, FLVCR1, FLVCR1-DT, FLYWCH1, FLYWCH2, FMC1-LUC7L2, FMN1, FMN2,
FMNL2, FMNL3, FMO4, FMO5, FMR1, FMR1-AS1, FN1, FN3KRP, FNBP1L, FNBP4, FNDC11, FNDC3A, FNDC3B, FNDC4, FNDC5, FNIP1, FNIP2, FNTA, FNTB, FO704657.1, FOCAD-AS1, FOSB, FOSL1, FOSL2, FOXA1,
FOXA2, FOXA3, FOXB1, FOXC1, FOXC2, FOXD1, FOXD3, FOXD3-AS1, FOXF1, FOXF2, FOXG1, FOXI3, FOXJ1, FOXJ2, FOXJ3, FOXK2, FOXL1, FOXN2, FOXN3, FOXN3-AS1, FOXN4, FOXO1B, FOXO3, FOXO4, FOXP1,
FOXP2, FOXP4, FOXP4-AS1, FOXQ1, FOXRED1, FOXRED2, FOXS1, FPGS, FPGT, FPGT-TNNI3K, FRA10AC1, FRAS1, FRAT2, FREM2, FRG1, FRG1-DT, FRG1HP, FRMD3, FRMD4A, FRMD4B, FRMD5, FRMD6, FRMD6-AS1, FRMPD1, FRS2,
FRS3, FRY, FRYL, FSCN1, FSD1, FSD1L, FSIP1, FST, FSTL1, FSTL3, FSTL5, FTH1, FTL, FTSJ3, FTX, FUBP1, FUBP3, FUCA1, FUCA2, FUNDC1, FURIN, FUS, FUT4, FUT8, FUZ,
FXR1, FXR2, FXYD5, FXYD6, FXYD6-FXYD2, FXYD7, FYCO1, FYN, FYRD1, FYTTD1, FZD1, FZD2, FZD4, FZD4-DT, FZD5, FZD7, FZD8, FZD9, FZR1, G0S2, G2E3, G3BP1, G3BP2, G6PC3, G6PD,
GAA, GAB1, GABARAP, GABARAPL1, GABARAPL2, GABBR1, GABBR2, GABPA, GABPB1, GABPB2, GABRA1, GABRG3, GABRQ, GAD1, GAD2, GADD45A, GADD45B, GADD45GIP1, GAL3ST1, GALE, GALK1, GALK2, GALM, GALNS, GALNT1,
GALNT10, GALNT11, GALNT12, GALNT13, GALNT14, GALNT16, GALNT18, GALNT2, GALNT4, GALNT6, GALNT7, GALNT7-DT, GALNT8, GALNT9, GALNTL6, GALR1, GALR3, GALT, GAMT, GAN, GANAB, GANC, GAPDH, GAPVD1, GAR1,
GAR1-DT, GAREM1, GAREM2, GARIN5A, GARNL3, GARRE1, GART, GAS1, GAS2L1, GAS2L3, GAS5, GAS6, GAS6-DT, GAS7, GATA2, GATA3, GATA3-AS1, GATA4, GATA6, GATA6-AS1, GATAD1, GATAD2A, GATAD2B, GATB, GATC,
GATD1, GATD1-DT, GATD3, GATM, GBA1, GBA1LP, GBA2, GBF1, GBX1, GBX2, GBX2-AS1, GCA, GCAT, GCC1, GCC2, GCC2-AS1, GCDH, GCFC2, GCH1, GCHFR, GCK, GCLC, GCLM, GCNT1, GCNT2,
GCSH, GDAP1, GDAP1L1, GDAP2, GDE1, GDF1, GDF11, GDF15, GDF5, GDF6, GDF9, GDI1, GDI2, GDPD1, GDPD5, GDPGP1, GEM, GEMIN4, GEMIN5, GEMIN6, GEMIN7, GEN1, GET1, GET3, GET4,
GFAP, GFER, GFI1, GFI1B, GFM1, GFM2, GFOD1, GFOD2, GFOD3P, GFPT1, GFPT2, GFRA1, GFRA2, GFRA3, GFY, GGA1, GGA2, GGA3, GGACT, GGCT, GGH, GGN, GGNBP2, GGPS1, GGT1,
GGT7, GHDC, GHITM, GHR, GHRHR, GID4, GID8, GIGYF2, GIHCG, GIN1, GINM1, GINS1, GINS2, GINS3, GINS4, GIPC1, GIPC2, GIPR, GIT1, GIT2, GJA1, GJA3, GJB2, GJC1, GJC2,
GK, GK5, GLA, GLB1, GLB1L3, GLCCI1, GLCE, GLDC, GLE1, GLG1, GLI1, GLI3, GLI4, GLIPR1L1, GLIPR1L2, GLIPR2, GLMN, GLMP, GLO1, GLOD4, GLOD5, GLRA3, GLRX, GLRX2, GLRX3,
GLRX5, GLS, GLS2, GLT8D1, GLT8D2, GLTC1, GLTP, GLUD1, GLUD1P3, GLUL, GLYATL1, GLYATL1-AS1, GLYR1, GM2A, GMCL1, GMDS, GMDS-DT, GMFB, GMFG, GMIP, GMNN, GMPPA, GMPPB, GMPR, GMPR2,
GMPS, GNA11, GNA12, GNA13, GNAI2, GNAI3, GNAL, GNAO1, GNAO1-DT, GNAQ, GNAS, GNAT1, GNAT2, GNAZ, GNB1, GNB1-DT, GNB1L, GNB2, GNB5, GNE, GNG10, GNG12, GNG12-AS1, GNG3, GNG4,
GNG5, GNG7, GNG8, GNL1, GNL2, GNL3L, GNMT, GNPNAT1, GNPTG, GNRHR2, GNS, GOLGA1, GOLGA2, GOLGA3, GOLGA5, GOLGA6L2, GOLGA7, GOLGA7B, GOLGA7B-DT, GOLGA8B, GOLGB1, GOLIM4, GOLM2, GOLPH3, GOLPH3L,
GOLT1B, GON4L, GON7, GOPC, GORAB, GORAB-AS1, GORASP1, GORASP2, GOSR2, GOT1, GOT1-DT, GP1BB, GPAA1, GPALPP1, GPAM, GPANK1, GPAT3, GPAT4, GPATCH1, GPATCH2L, GPATCH3, GPATCH8, GPBP1, GPBP1L1, GPC1,
GPC1-AS1, GPC2, GPC4, GPC5, GPCPD1, GPD1, GPD1L, GPD2, GPER1, GPHN, GPHRA, GPHRB, GPI, GPKOW, GPM6B, GPN1, GPN2, GPN3, GPR107, GPR108, GPR132, GPR137, GPR137C, GPR146, GPR153,
GPR155, GPR157, GPR158, GPR160, GPR161, GPR162, GPR173, GPR176, GPR176-DT, GPR180, GPR19, GPR199P, GPR20, GPR3, GPR37, GPR4, GPR6, GPR63, GPR78, GPRASP1, GPRASP2, GPRASP3, GPRC5A, GPRC5B, GPRC5C,
GPRIN1, GPRIN2, GPRIN3, GPS1, GPS2, GPSM1, GPSM2, GPSM3, GPT, GPT2, GPX1, GPX3, GPX4, GRAMD1A, GRAMD1C, GRAMD2B, GRAMD4, GRB2, GRB7, GREB1, GREB1L, GREB1L-DT, GREP1, GRHL1, GRHL2,
GRHL2-DT, GRHL3, GRHPR, GRID1, GRID2IP, GRIFIN, GRIK3, GRIK5, GRIN1, GRIN3A, GRINA, GRIP2, GRIPAP1, GRK1, GRK3, GRK3-AS1, GRK5, GRK6, GRM2, GRM3, GRM4, GRM8, GRN, GRP, GRPEL1,
GRPEL2, GRSF1, GS1-24F4.2, GSAP, GSC, GSDMA, GSE1, GSEC, GSK3A, GSK3B, GSK3B-DT, GSKIP, GSN, GSN-AS1, GSPT1, GSR, GSS, GSTA4, GSTCD, GSTK1, GSTM2, GSTM3, GSTO1, GSTO2, GSTZ1,
GSX1, GTF2A1, GTF2A1-AS1, GTF2A2, GTF2E1, GTF2E2, GTF2F1, GTF2F2, GTF2H1, GTF2H2C, GTF2H3, GTF2H4, GTF2H5, GTF2IP12, GTF2IRD1P1, GTF3C1, GTF3C3, GTF3C5, GTF3C6, GTPBP1, GTPBP2, GTPBP3, GTPBP4, GTPBP6, GTPBP8,
GTSE1, GTSE1-DT, GUCD1, GUCY1A1, GUCY1A2, GUCY1B1, GUK1, GULP1, GUSB, GUSBP1, GUSBP11, GUSBP2, GVQW3, GXYLT1, GXYLT2, GYS1, GZF1, H1-0, H1-10, H1-2, H1-4, H1-9P, H2AC11, H2AC20, H2AC25,
H2AC4, H2AC6, H2AX, H2AZ1, H2AZ2, H2AZ2-DT, H2BC11, H2BC18, H2BC21, H2BC26, H2BC4, H2BC5, H2BC6, H2BC7, H3-3A, H3-3B, H3C9P, H3P41, H4C1, H4C11, H4C12, H4C13, H4C16, H4C2, H4C3,
H4C4, H4C5, H4C8, H6PD, HABP4, HACD1, HACD2, HACD3, HACE1, HACL1, HACL2, HADH, HADHA, HADHB, HAGH, HAGHL, HAGLR, HAND1, HAP1, HAPLN1, HAPLN3, HAPSTR1, HAPSTR2, HAR1B, HARBI1,
HARS1, HARS2, HAS3, HASPIN, HAT1, HAUS1, HAUS2, HAUS3, HAUS4, HAUS5, HAUS5-DT, HAUS6, HAUS7, HAUS8, HAVCR2, HAX1, HBEGF, HBP1, HBS1L, HCFC1, HCFC1R1, HCFC2, HCG18, HCG25, HCG27,
HCG9, HCN1, HCN3, HCP5, HCRTR1, HDAC1, HDAC10, HDAC11, HDAC11-AS1, HDAC2, HDAC3, HDAC4, HDAC4-AS1, HDAC5, HDAC6, HDAC7, HDAC9, HDDC2, HDDC3, HDGF, HDGFL2, HDGFL3, HDHD3, HDHD5, HDHD5-AS1,
HDIP1, HDLBP, HEATR1, HEATR3, HEATR5A, HEATR5A-DT, HEBP1, HEBP2, HECA, HECTD2, HECTD3, HECTD4, HECW1, HECW2, HEG1, HELB, HELQ, HELZ, HELZ2, HEMK1, HERC1, HERC3, HERC4, HERC5, HERPUD1,
HERPUD2, HERPUD2-AS1, HES1, HES2, HES4, HES6, HES7, HEXA, HEXA-AS1, HEXB, HEXD, HEXIM1, HEXIM2, HEXIM2-AS2, HEY1, HEY2, HEY2-AS1, HGFAC, HGH1, HGS, HGSNAT, HHAT, HHATL, HHIP, HHIP-AS1,
HHIPL2, HIBADH, HIBCH, HIC1, HID1, HIF1A, HIF1A-AS3, HIF1AN, HIF3A, HIGD1A, HIGD2B, HILPDA, HILPDA-AS1, HINFP, HINT2, HINT3, HIP1, HIP1R, HIPK1, HIPK1-AS1, HIPK2, HIPK3, HIRA, HIRIP3, HIVEP1,
HIVEP3, HJURP, HK1, HK2, HK2-DT, HLA-B, HLA-DMA, HLA-DPA1, HLA-DPB1, HLA-E, HLA-F, HLA-F-AS1, HLCS, HLF, HLTF, HLTF-AS1, HLX, HLX-AS1, HM13, HM13-AS1, HMBOX1, HMBS, HMCES, HMCN2, HMG20A,
HMG20B, HMGA1, HMGA2, HMGB1, HMGB2, HMGB3, HMGCL, HMGCR, HMGCS1, HMGN1, HMGN2, HMGN3, HMGN3-AS1, HMGN4, HMGN5, HMGXB3, HMOX1, HMOX2, HMSD, HMX1, HMX3, HNF4G, HNRNPA0, HNRNPA1, HNRNPA2B1,
HNRNPA3, HNRNPAB, HNRNPC, HNRNPD, HNRNPDL, HNRNPF, HNRNPH1, HNRNPH2, HNRNPH3, HNRNPK, HNRNPL, HNRNPLL, HNRNPR, HNRNPU, HNRNPUL1, HNRNPUL2, HNRNPUL2-BSCL2, HOGA1, HOMER1, HOMER3, HOMEZ, HOOK1, HOOK2, HOOK3, HOTAIRM1,
HOXA1, HOXA10-AS, HOXA13, HOXA3, HOXA4, HOXA6, HOXA7, HOXA9, HOXB13, HOXB6, HOXB9, HOXC-AS2, HOXC10, HOXC13, HOXC4, HOXC5, HOXC6, HOXC9, HOXD1, HOXD10, HOXD11, HOXD13, HOXD8, HP1BP3, HPCA,
HPCAL1, HPCAL4, HPF1, HPN, HPRT1, HPS1, HPS3, HPS4, HPS5, HPS6, HPSE, HR, HRAS, HRH2, HRH3, HRK, HROB, HS1BP3, HS2ST1, HS3ST1, HS3ST2, HS3ST3A1, HS3ST3B1, HS3ST5, HS3ST6,
HS6ST1, HS6ST3, HSBP1, HSBP1L1, HSCB, HSD11B1-AS1, HSD11B1L, HSD11B2, HSD17B1, HSD17B1-AS1, HSD17B10, HSD17B12, HSD17B14, HSD17B3-AS1, HSD17B4, HSD17B7, HSD17B8, HSD3B7, HSDL1, HSF1, HSF2, HSP90AA1, HSP90AB1, HSP90B1, HSPA12A,
HSPA13, HSPA14, HSPA1A, HSPA1B, HSPA2, HSPA2-AS1, HSPA4, HSPA8, HSPA9, HSPB1, HSPB6, HSPB8, HSPBAP1, HSPBP1, HSPD1, HSPE1, HSPE1-MOB4, HSPG2, HTATIP2, HTATSF1, HTD2, HTR1A, HTR1B, HTR3A, HTR5A,
HTR6, HTR7P1, HTRA1, HTRA2, HTRA3, HTT, HTT-AS, HUNK, HUS1, HUWE1, HVCN1, HYAL1, HYAL2, HYAL3, HYCC1, HYCC2, HYI, HYI-AS1, HYKK, HYOU1, HYPK, IAH1, IARS2, IBA57, IBA57-DT,
IBTK, ICA1, ICA1L, ICAM3, ICAM4, ICAM4-AS1, ICAM5, ICE1, ICE2, ICMT, ICMT-DT, ID1, ID2, ID2-AS1, ID3, ID4, IDH1, IDH1-AS1, IDH2, IDH3A, IDH3B, IDH3G, IDI1, IDNK, IDS,
IDUA, IER2, IER3, IER3IP1, IER5, IER5L, IFFO1, IFFO2, IFI27L1, IFI27L2, IFI30, IFI35, IFI6, IFIH1, IFIT1, IFNAR1, IFNAR2, IFNGR1, IFNGR2, IFNLR1, IFRD1, IFT122, IFT140, IFT20, IFT25,
IFT27, IFT38, IFT52, IFT54, IFT56, IFT57, IFT80, IFT81, IFT88, IGBP1, IGDCC3, IGDCC4, IGF1R, IGF2, IGF2BP1, IGF2BP2, IGF2BP3, IGF2R, IGFBP2, IGFBP3, IGFBP6, IGFLR1, IGHMBP2, IGHV3-30-2, IGLV1-44,
IGLV1-47, IGSF1, IGSF11, IGSF21, IGSF3, IGSF8, IGSF9, IGSF9B, IHH, IK, IKBIP, IKBKB, IKBKB-DT, IKBKG, IKZF2, IKZF4, IKZF5, IL10RA, IL11, IL11RA, IL12A, IL12A-AS1, IL12B, IL12RB2, IL13RA1,
IL17RA, IL17RB, IL17RC, IL17RD, IL1R1, IL1RAP, IL20, IL23A, IL27RA, IL32, IL4I1, IL4R, IL5, IL5RA, IL6R, IL6ST, IL6ST-DT, ILDR1, ILF3, ILF3-DT, ILK, ILKAP, ILRUN, ILRUN-AS1, IMMP2L,
IMP3, IMP4, IMPA1, IMPA2, IMPACT, IMPDH1, IMPDH2, INA, INAFM1, INAFM2, INCA1, INF2, ING1, ING2, ING2-DT, ING3, ING4, ING5, INGX, INHA, INIP, INKA1, INKA2, INKA2-AS1, INO80B,
INO80B-WBP1, INO80C, INO80E, INPP1, INPP5A, INPP5B, INPP5E, INPP5F, INPP5J, INPP5K, INPPL1, INSIG1, INSIG1-DT, INSIG2, INSM1, INSM2, INSR, INSYN1, INSYN2A, INTS1, INTS10, INTS11, INTS12, INTS13, INTS14,
INTS15, INTS2, INTS3, INTS4, INTS5, INTS6, INTS6-AS1, INTS6L, INTS6L-AS1, INTS7, INTS8, INTS9, INTU, INVS, IP6K1, IP6K2, IP6K3, IPMK, IPO11, IPO13, IPO4, IPO5, IPO8, IPO9, IPO9-AS1,
IPPK, IQANK1, IQCB1, IQCC, IQCE, IQCH, IQCH-AS1, IQCK, IQGAP1, IQGAP2, IQSEC1, IQSEC2, IQSEC3, IQUB, IRAG1-AS1, IRAK2, IRAK4, IREB2, IRF1, IRF2, IRF2-DT, IRF2BP1, IRF2BP2, IRF2BPL, IRF3,
IRF5, IRF6, IRF7, IRF8, IRF9, IRGQ, IRS1, IRS2, IRS4, IRX2, IRX3, IRX4, IRX5, ISCA1, ISCA2, ISCU, ISG15, ISG20, ISG20L2, ISL2, ISLR2, ISLR2-AS1, ISM1, ISOC1, ISOC2,
IST1, ISY1, ISY1-RAB43, ISYNA1, ITFG1, ITFG2, ITFG2-AS1, ITGA1, ITGA2B, ITGA3, ITGA4, ITGA5, ITGA7, ITGA8, ITGAE, ITGAV, ITGAX, ITGB1, ITGB1-DT, ITGB1BP1, ITGB3, ITGB3BP, ITGB4, ITGB5, ITIH5,
ITK, ITM2B, ITM2C, ITPA, ITPK1, ITPKA, ITPKC, ITPR1, ITPR1-DT, ITPR2, ITPR3, ITPRIPL2, ITSN1, ITSN2, IVD, IZUMO1, IZUMO4, JADE1, JADE2, JADE3, JAG1, JAG2, JAK1, JAK2, JAKMIP1-DT,
JAKMIP2, JAKMIP2-AS1, JAKMIP3, JARID2, JARID2-AS1, JAZF1, JCAD, JDP2, JHY, JKAMP, JMJD1C, JMJD1C-AS1, JMJD4, JMJD6, JMJD7, JMJD7-PLA2G4B, JMJD8, JOSD1, JOSD2, JPH1, JPH3, JPT1, JPT2, JPX, JRK,
JRKL, JSRP1, JTB, JTB-DT, JUN, JUNB, JUND, JUP, KALRN, KANK1, KANK2, KANK3, KANSL1, KANSL1-AS1, KANSL1L, KANSL2, KANSL3, KANTR, KARS1, KAT2B, KAT5, KAT6A, KAT6B, KAT7, KAT8,
KATNA1, KATNAL1, KATNAL2, KATNB1, KATNBL1, KATNIP, KAZALD1, KAZALD1-DT, KAZN, KBTBD11, KBTBD11-AS1, KBTBD11-OT1, KBTBD2, KBTBD3, KBTBD4, KBTBD6, KBTBD6-DT, KBTBD7, KC877392.1, KCMF1, KCNA2, KCNA3, KCNA4, KCNA5, KCNA6,
KCNA6-AS1, KCNAB2, KCNAB3, KCNB1, KCNB2, KCNC1, KCNC3, KCNC4, KCND1, KCND2, KCND3, KCNG1, KCNG3, KCNH1, KCNH2, KCNH3, KCNH4, KCNH6, KCNIP1-AS1, KCNIP2, KCNIP2-AS1, KCNIP3, KCNJ10, KCNJ11, KCNJ2,
KCNJ2-AS1, KCNJ4, KCNJ5-AS1, KCNJ6, KCNJ8, KCNK1, KCNK10, KCNK12, KCNK13, KCNK15, KCNK3, KCNK4, KCNK4-CATSPERZ, KCNK5, KCNK6, KCNK7, KCNMB4, KCNN1, KCNN3, KCNN4, KCNQ1, KCNQ1OT1, KCNQ2, KCNQ3, KCNQ4,
KCNQ5, KCNS3, KCNT1, KCNT2, KCNV1, KCP, KCTD1, KCTD10, KCTD11, KCTD12, KCTD13, KCTD14, KCTD15, KCTD16, KCTD17, KCTD18, KCTD19, KCTD2, KCTD21, KCTD21-AS1, KCTD3, KCTD5, KCTD6, KCTD7, KCTD8,
KCTD9, KDELR1, KDELR3, KDF1, KDM1A, KDM1B, KDM2A, KDM2B, KDM3A, KDM3B, KDM4A, KDM4B, KDM4C, KDM4D, KDM5A, KDM5B, KDM5C, KDM6A, KDM6B, KDM7A, KDM8, KDR, KDSR, KDSR-DT, KGD4,
KHDC1, KHDC4, KHDRBS1, KHDRBS2, KHDRBS3, KHK, KHNYN, KHSRP, KIAA0040, KIAA0232, KIAA0319L, KIAA0513, KIAA0753, KIAA0930, KIAA1143, KIAA1191, KIAA1217, KIAA1328, KIAA1549, KIAA1586, KIAA1671, KIAA2013, KIDINS220, KIF11, KIF12,
KIF13A, KIF13B, KIF14, KIF15, KIF16B, KIF17, KIF18A, KIF1A, KIF1B, KIF1C, KIF20B, KIF21A, KIF21B, KIF22, KIF23, KIF23-AS1, KIF26A, KIF27, KIF2A, KIF2C, KIF3B, KIF3C, KIF4A, KIF5A, KIF5C,
KIF6, KIF7, KIF9, KIFAP3, KIFC1, KIFC2, KIFC3, KIN, KIRREL1, KIRREL2, KISS1R, KIT, KITLG, KIZ, KLC1, KLC2, KLC3, KLC4, KLF10, KLF11, KLF13, KLF14, KLF15, KLF16, KLF2,
KLF2-DT, KLF3, KLF4, KLF5, KLF6, KLF7, KLHDC10, KLHDC2, KLHDC3, KLHDC4, KLHDC8B, KLHL11, KLHL12, KLHL14, KLHL17, KLHL20, KLHL21, KLHL22, KLHL24, KLHL25, KLHL26, KLHL27, KLHL28, KLHL32, KLHL36,
KLHL42, KLHL5, KLHL7, KLHL8, KLK1, KLK10, KLK13, KLK4, KLK8, KLLN, KLRG2, KMT2A, KMT2B, KMT2C, KMT2E, KMT5A, KMT5B, KMT5C, KNDC1, KNOP1, KNSTRN, KNTC1, KPNA1, KPNA2, KPNA3,
KPNA4, KPNA5, KPNB1, KPNB1-DT, KPTN, KRABD2, KRABD3, KRABD4, KRABD5, KRAS, KRCC1, KREMEN1, KREMEN2, KRI1, KRIT1, KRR1, KRT18, KRT18P12, KRT19, KRT8, KRT8P12, KRTAP5-5, KRTAP5-AS1, KRTCAP2, KRTCAP3,
KRTDAP, KSR1, KSR2, KTN1-AS1, KXD1, KYAT1, KYAT3, L1CAM, L3HYPDH, L3MBTL1, L3MBTL2, LACC1, LACTB, LACTB2, LACTB2-AS1, LAGE3, LAMA1, LAMA2, LAMA3, LAMB1, LAMB2, LAMB3, LAMC3, LAMP1, LAMP2,
LAMP3, LAMTOR1, LAMTOR2, LAMTOR4, LAMTOR5, LAMTOR5-AS1, LANCL1, LANCL2, LANCL3, LAP3, LAPTM4A, LARGE1, LARGE1-AS1, LARGE2, LARP1, LARP1B, LARP4, LARP4B, LARP4B-DT, LARP6, LARP7, LARS1, LARS2, LAS1L, LASP1,
LATS2, LAYN, LBH, LBHD1, LBR, LCA5, LCAT, LCIIAR, LCK, LCMT1, LCMT1-AS1, LCMT2, LCN10, LCN12, LCOR, LCORL, LCP1, LDAF1, LDB1, LDHA, LDHB, LDLR, LDLRAD1, LDLRAD3, LDLRAD4,
LDLRAP1, LEF1, LEF1-AS1, LEFTY1, LEMD1, LEMD2, LENG1, LENG8, LENG8-AS1, LENG9, LEO1, LEPR, LEPROT, LETM1, LETM2, LFNG, LGALS1, LGALS3, LGALS3BP, LGALS8, LGALS8-AS1, LGALSL, LGI3, LGI4, LGMN,
LGR4, LHB, LHFPL2, LHFPL4, LHFPL5, LHFPL6, LHPP, LHX1, LHX2, LHX3, LHX4, LHX6, LIAS, LIAT1, LIF-AS1, LIF-AS2, LIFR-AS1, LIG1, LIG3, LIG4, LIMA1, LIMCH1, LIMD1, LIMD2, LIMK1,
LIMK2, LIMS1, LIMS2, LIN28B, LIN28B-AS1, LIN37, LIN54, LIN7B, LIN9, LINC-PINT, LINC00051, LINC00173, LINC00229, LINC00240, LINC00339, LINC00466, LINC00467, LINC00471, LINC00472, LINC00473, LINC00494, LINC00629, LINC00632, LINC00662, LINC00665,
LINC00667, LINC00680, LINC00705, LINC00853, LINC00863, LINC00869, LINC00877, LINC00881, LINC00886, LINC00910, LINC00921, LINC00937, LINC00957, LINC01003, LINC01011, LINC01101, LINC01115, LINC01116, LINC01117, LINC01124, LINC01126, LINC01128, LINC01132, LINC01134, LINC01144,
LINC01145, LINC01152, LINC01168, LINC01271, LINC01273, LINC01275, LINC01285, LINC01305, LINC01315, LINC01336, LINC01342, LINC01353, LINC01409, LINC01431, LINC01460, LINC01482, LINC01494, LINC01535, LINC01547, LINC01558, LINC01569, LINC01572, LINC01586, LINC01607, LINC01635,
LINC01664, LINC01686, LINC01703, LINC01750, LINC01770, LINC01775, LINC01778, LINC01779, LINC01780, LINC01806, LINC01833, LINC01843, LINC01844, LINC01923, LINC01962, LINC01970, LINC01972, LINC02003, LINC02018, LINC02026, LINC02028, LINC02043, LINC02078, LINC02128, LINC02175,
LINC02202, LINC02210, LINC02210-CRHR1, LINC02226, LINC02249, LINC02259, LINC02321, LINC02352, LINC02356, LINC02361, LINC02372, LINC02381, LINC02453, LINC02454, LINC02482, LINC02506, LINC02569, LINC02572, LINC02593, LINC02609, LINC02610, LINC02614, LINC02633, LINC02643, LINC02691,
LINC02693, LINC02709, LINC02722, LINC02724, LINC02749, LINC02777, LINC02837, LINC02846, LINC02848, LINC02851, LINC02870, LINC02901, LINC02980, LINC02981, LINC02983, LINC02985, LINC02987, LINC03009, LINC03011, LINC03014, LINC03015, LINC03034, LINC03040, LINC03057, LINC03100,
LINC03143, LINC03146, LINC03235, LINGO1, LINS1, LIPE, LIPG, LIPT1, LIPT2, LIPT2-AS1, LITAF, LITATS1, LIX1L, LIX1L-AS1, LKAAEAR1, LLGL1, LLGL2, LMAN1, LMAN2, LMAN2L, LMBR1, LMBR1L, LMBRD1, LMBRD2, LMF1,
LMF2, LMLN, LMNA, LMNB1, LMNB1-DT, LMNTD2, LMO4, LMO7, LMO7-AS1, LMOD1, LMTK2, LMTK3, LMX1B, LMX1B-DT, LNCATV, LNCMB1, LNCOC1, LNPEP, LNPK, LNX2, LOC100128093, LOC100288123, LOC100288637, LOC100289230, LOC100419318,
LOC100419928, LOC100506235, LOC100507250, LOC100652758, LOC100996437, LOC100996660, LOC101926907, LOC101926948, LOC101927344, LOC101927468, LOC101927495, LOC101927572, LOC101927609, LOC101927687, LOC101927702, LOC101927793, LOC101927993, LOC101928053, LOC101928782, LOC101928796, LOC101928965, LOC101929073, LOC101929270, LOC101929408, LOC101929494,
LOC101929566, LOC101929609, LOC101929718, LOC101929756, LOC102723305, LOC102723324, LOC102723971, LOC102724023, LOC102724087, LOC102724135, LOC102724159, LOC105274304, LOC105369167, LOC105369728, LOC105369885, LOC105370024, LOC105370061, LOC105370103, LOC105370532, LOC105370921, LOC105370941, LOC105371062, LOC105371083, LOC105371240, LOC105371430,
LOC105371762, LOC105371899, LOC105372165, LOC105372253, LOC105372295, LOC105372430, LOC105372435, LOC105372480, LOC105372703, LOC105372705, LOC105372710, LOC105372725, LOC105372969, LOC105373496, LOC105373974, LOC105375614, LOC105376060, LOC105376805, LOC105376892, LOC105377203, LOC105378482, LOC107984643, LOC107984851, LOC107984948, LOC107985020,
LOC107985532, LOC107986277, LOC112268270, LOC122455340, LOC122526780, LOC124900193, LOC124900217, LOC124900275, LOC124900316, LOC124900372, LOC124900430, LOC124901355, LOC124901405, LOC124901582, LOC124902108, LOC124902280, LOC124902453, LOC124902769, LOC124902888, LOC124903031, LOC124903398, LOC124903629, LOC124903750, LOC124903852, LOC124903956,
LOC124904039, LOC124904048, LOC124904072, LOC124904154, LOC124904411, LOC124904522, LOC124904535, LOC124904542, LOC124904544, LOC124904695, LOC124904795, LOC124904890, LOC124904917, LOC124905013, LOC124905092, LOC124905119, LOC124905134, LOC124905176, LOC124906712, LOC124906892, LOC124907725, LOC124907890, LOC124909376, LOC127814295, LOC388282,
LOC400622, LOC644909, LOC646012, LOC730098, LOC730668, LOH12CR2, LONP1, LONP2, LONRF1, LOX, LOXL1, LOXL1-AS1, LOXL2, LOXL2-AS1, LOXL3, LOXL4, LPAR1, LPAR3, LPAR5, LPCAT1, LPCAT2, LPCAT3, LPCAT4, LPGAT1, LPGAT1-AS1,
LPIN1, LPIN2, LPIN3, LPP, LPP-AS2, LRATD1, LRATD2, LRBA, LRCH2, LRCH3, LRCH4, LRFN2, LRFN3, LRFN4, LRIF1, LRIG1, LRIG2, LRIG2-DT, LRIG3, LRIG3-DT, LRP1, LRP10, LRP11, LRP12, LRP2,
LRP2BP, LRP3, LRP4-AS1, LRP6, LRP8, LRPAP1, LRR1, LRRC1, LRRC10B, LRRC14, LRRC23, LRRC27, LRRC28, LRRC3, LRRC3-DT, LRRC32, LRRC36, LRRC37A3, LRRC37A5P, LRRC37A6P, LRRC37B, LRRC40, LRRC41, LRRC42, LRRC45,
LRRC46, LRRC47, LRRC49, LRRC4B, LRRC4C, LRRC51, LRRC57, LRRC58, LRRC59, LRRC63, LRRC71, LRRC74B, LRRC75A, LRRC75B, LRRC8A, LRRC8B, LRRC8C, LRRC8C-DT, LRRC8D, LRRC8E, LRRCC1, LRRD1, LRRFIP1, LRRFIP2, LRRIQ3,
LRRK2, LRRN2, LRRN4, LRSAM1, LSG1, LSM1, LSM11, LSM14A, LSM14B, LSM2, LSM3, LSM4, LSM5, LSM7, LSR, LSS, LST1, LTA4H, LTAP1, LTBP1, LTBP2, LTBP3, LTBP4, LTC4S, LTK,
LTN1, LTO1, LTV1, LUC7L, LUC7L2, LUC7L3, LURAP1, LUZP1, LXN, LY6E, LY6S-AS1, LYAR, LYN, LYNX1, LYPD1, LYPD3, LYPD4, LYPD5, LYPD6, LYPD6B, LYPLA1, LYPLA2, LYPLAL1, LYPLAL1-DT, LYRM1,
LYRM4, LYRM7, LYSET, LYSMD1, LYSMD3, LYSMD4, LYST, LZIC, LZTR1, LZTS1, LZTS2, LZTS3, M1AP, MACF1, MACIR, MACO1, MACROD1, MACROD2, MACROH2A2, MAD1L1, MAD2L1, MAD2L1BP, MAD2L2, MADCAM1, MADD,
MAEA, MAF, MAF1, MAFA, MAFB, MAFF, MAFK, MAGED1, MAGED2, MAGEF1, MAGI2, MAGI2-AS3, MAGI3, MAGIX, MAGOH, MAGOH-DT, MAGOHB, MAGT1, MAHAC, MAIP1, MAK, MAK16, MAL, MALAT1, MALSU1,
MALT1, MAML1, MAML3, MAMSTR, MAN1A1, MAN1A2, MAN1B1, MAN1B1-DT, MAN1C1, MAN2B1, MAN2B2, MAN2C1, MANBAL, MANEA, MANEA-DT, MANEAL, MANF, MAOA, MAP1A, MAP1B, MAP1LC3B, MAP1S, MAP2K1, MAP2K2, MAP2K3,
MAP2K4, MAP2K7, MAP3K1, MAP3K10, MAP3K11, MAP3K12, MAP3K13, MAP3K14, MAP3K2, MAP3K2-DT, MAP3K20, MAP3K21, MAP3K3, MAP3K4, MAP3K5, MAP3K6, MAP3K7, MAP3K8, MAP3K9, MAP3K9-DT, MAP4, MAP4K1, MAP4K1-AS1, MAP4K2, MAP4K3,
MAP4K4, MAP4K5, MAP6D1, MAP7-AS1, MAP7D1, MAPDA, MAPK1, MAPK10, MAPK11, MAPK12, MAPK13, MAPK14, MAPK15, MAPK1IP1L, MAPK3, MAPK4, MAPK6, MAPK6-DT, MAPK7, MAPK8, MAPK8IP1, MAPK8IP2, MAPK8IP3, MAPK9, MAPKAPK2,
MAPKAPK3, MAPKAPK5, MAPKAPK5-AS1, MAPKBP1, MAPRE1, MAPRE2, MAPRE3, MAPT, MAPT-IT1, MARCHF10, MARCHF10-DT, MARCHF2, MARCHF3, MARCHF4, MARCHF5, MARCHF6, MARCHF6-DT, MARCHF7, MARCHF8, MARCHF9, MARCKSL1, MARF1, MARK1, MARK2, MARK2P19,
MARK3, MARK4, MARS1, MARS2, MARVELD1, MARVELD2, MASP1, MAST1, MAST3, MAST4, MASTL, MAT2A, MAT2B, MATCAP1, MATK, MATN1, MATN1-AS1, MATN2, MATR3, MAVS, MAX, MAZ, MB21D2, MBD1, MBD2,
MBD3, MBD4, MBD5, MBD6, MBIP, MBL1P, MBLAC2, MBNL3, MBOAT1, MBOAT2, MBOAT7, MBP, MBTD1, MBTPS1, MBTPS2, MC1R, MCAM, MCC, MCCC1, MCEE, MCF2L, MCF2L2, MCF2L2P1, MCIDAS, MCL1,
MCM10, MCM2, MCM3, MCM3AP, MCM3AP-AS1, MCM4, MCM5, MCM6, MCM7, MCM8, MCM9, MCMBP, MCOLN1, MCOLN2, MCOLN3, MCRIP1, MCRIP2, MCRS1, MCTP1, MCTP2, MCTS1, MCU, MCUB, MCUR1, MDC1,
MDFIC, MDGA1, MDK, MDM2, MDP1, MDS2, ME1, ME2, MEA1, MEAF6, MEAK7, MECOM, MECP2, MECR, MED1, MED10, MED12, MED13L, MED14, MED15, MED16, MED17, MED18, MED19, MED20,
MED21, MED22, MED23, MED25, MED26, MED27, MED28, MED28-DT, MED29, MED30, MED31, MED4, MED6, MED7, MED8, MED9, MEF2A, MEF2C, MEF2C-AS1, MEF2C-AS2, MEF2D, MEG3, MEGF10, MEGF11, MEGF6,
MEGF8, MEGF9, MEIG1, MEIOB, MEIOC, MEIS2, MEIS3, MELTF, MELTF-AS1, MEMO1, MEMO1P4, MEN1, MEOX1, MEPCE, MERTK, MESD, MET, METAP1, METAP1D, METAP2, Metazoa_SRP, METRN, METRNL, METTL1, METTL13,
METTL15, METTL16, METTL17, METTL21A, METTL22, METTL23, METTL25, METTL25B, METTL26, METTL27, METTL2A, METTL2B, METTL6, METTL8, METTL9, MEX3A, MEX3B, MEX3C, MEX3D, MFAP3, MFAP4, MFF, MFF-DT, MFGE8, MFN2,
MFNG, MFSD1, MFSD11, MFSD12, MFSD2A, MFSD6L, MFSD8, MGARP, MGAT1, MGAT4A, MGAT4B, MGAT5, MGC16275, MGLL, MGME1, MGRN1, MGST3, MIA3, MIAT, MIATNB, MIB1, MIB2, MICA, MICAL1, MICAL2,
MICAL3, MICALL1, MICALL2, MICB, MICOS10, MICOS10-DT, MICOS13, MICU1, MICU2, MICU3, MIDEAS, MIDN, MIEF1, MIEF2, MIEN1, MIER1, MIER2, MIER3, MIF, MIF4GD, MIF4GD-DT, MIGA1, MIGA2, MIIP, MIMS1,
MIMS2, MINCR, MINDY1, MINDY2, MINDY2-DT, MINDY3, MINDY4, MINK1, MINPP1, MIOS, MIPEP, MIPEPP3, MIR100HG, MIR1226, MIR1228, MIR124-1HG, MIR1250, MIR1273C, MIR1289-1, MIR1302-3, MIR132, MIR135B, MIR138-1, MIR141, MIR146B,
MIR150, MIR153-1, MIR1538, MIR17HG, MIR181A2HG, MIR191, MIR1915, MIR1915HG, MIR193A, MIR193B, MIR193BHG, MIR199B, MIR200C, MIR200CHG, MIR210, MIR210HG, MIR2113HG, MIR212, MIR22HG, MIR23A, MIR27A, MIR301B, MIR3154, MIR3178, MIR3180-4,
MIR3180-5, MIR3181, MIR3188, MIR3189, MIR3190, MIR3196, MIR3197, MIR31HG, MIR320A, MIR338, MIR3613, MIR3646, MIR3659HG, MIR3661, MIR3663, MIR3666, MIR3678, MIR375, MIR378A, MIR378D2HG, MIR3912, MIR3913-1, MIR3928, MIR3936HG, MIR425
